Organism: Homo sapiens
Source: Enrichr library Rare Diseases GeneRIF Gene Lists
Set type: genes associated with a disease
Resource: https://www.ncbi.nlm.nih.gov/gene/about-generif

Genes (102):
- AKT1 (AKT serine/threonine kinase 1)
- ALK (ALK receptor tyrosine kinase)
- APOE (apolipoprotein E)
- APP (amyloid beta precursor protein)
- AURKA (aurora kinase A)
- BACE1 (beta-secretase 1)
- BAG3 (BAG cochaperone 3)
- BARD1 (BRCA1 associated RING domain 1)
- BAX (BCL2 associated X, apoptosis regulator)
- BCL2 (BCL2 apoptosis regulator)
- BCL2L11 (BCL2 like 11)
- BDNF (brain derived neurotrophic factor)
- BIRC5 (baculoviral IAP repeat containing 5)
- BRAF (B-Raf proto-oncogene, serine/threonine kinase)
- CASP8 (caspase 8)
- CASZ1 (castor zinc finger 1)
- CCND1 (cyclin D1)
- CDK4 (cyclin dependent kinase 4)
- CDKN1B (cyclin dependent kinase inhibitor 1B)
- CHD5 (chromodomain helicase DNA binding protein 5)
- CHRNA7 (cholinergic receptor nicotinic alpha 7 subunit)
- CREB1 (cAMP responsive element binding protein 1)
- CTNNB1 (catenin beta 1)
- CXCL12 (C-X-C motif chemokine ligand 12)
- CXCR4 (C-X-C motif chemokine receptor 4)
- DICER1 (dicer 1, ribonuclease III)
- DNM1L (dynamin 1L)
- EGFR (epidermal growth factor receptor)
- EPAS1 (endothelial PAS domain protein 1)
- ESR1 (estrogen receptor 1)
- ESR2 (estrogen receptor 2)
- EZH2 (enhancer of zeste 2 polycomb repressive complex 2 subunit)
- FOXO3 (forkhead box O3)
- FUS (FUS DNA/RNA binding protein)
- GLI1 (GLI family zinc finger 1)
- GRN (granulin precursor)
- GSK3B (glycogen synthase kinase 3 beta)
- HIF1A (hypoxia inducible factor 1 subunit alpha)
- HLA-G (major histocompatibility complex, class I, G)
- HMOX1 (heme oxygenase 1)
- HSPA4 (heat shock protein family A (Hsp70) member 4)
- HSPA5 (heat shock protein family A (Hsp70) member 5)
- IL6 (interleukin 6)
- KDM1A (lysine demethylase 1A)
- KRAS (KRas proto-oncogene, GTPase)
- LIN28B (lin-28 RNA binding posttranscriptional regulator B)
- LMO1 (LIM domain only 1)
- LRRK2 (leucine rich repeat kinase 2)
- MAPK1 (mitogen-activated protein kinase 1)
- MAPK14 (mitogen-activated protein kinase 14)
- MAPT (microtubule associated protein tau)
- MCL1 (MCL1 apoptosis regulator, BCL2 family member)
- MDM2 (MDM2 proto-oncogene)
- MECP2 (methyl-CpG binding protein 2)
- MIR137 (microRNA 137)
- MIR34A (microRNA 34a)
- MMP14 (matrix metallopeptidase 14)
- MTOR (mechanistic target of rapamycin kinase)
- MYC (MYC proto-oncogene, bHLH transcription factor)
- MYCN (MYCN proto-oncogene, bHLH transcription factor)
- MYCNOS (MYCN opposite strand)
- NBAS (NBAS subunit of NRZ tethering complex)
- NCAM1 (neural cell adhesion molecule 1)
- NEU4 (neuraminidase 4)
- NFE2L2 (NFE2 like bZIP transcription factor 2)
- NFKB1 (nuclear factor kappa B subunit 1)
- NGFR (nerve growth factor receptor)
- NOTCH1 (notch receptor 1)
- NRAS (NRAS proto-oncogene, GTPase)
- NTRK1 (neurotrophic receptor tyrosine kinase 1)
- NTRK2 (neurotrophic receptor tyrosine kinase 2)
- P2RX7 (purinergic receptor P2X 7)
- PARK7 (Parkinsonism associated deglycase)
- PHOX2B (paired like homeobox 2B)
- PLK1 (polo like kinase 1)
- POU5F1 (POU class 5 homeobox 1)
- PRKN (parkin RBR E3 ubiquitin protein ligase)
- PRNP (prion protein (Kanno blood group))
- PROM1 (prominin 1)
- PSEN1 (presenilin 1)
- PTEN (phosphatase and tensin homolog)
- RAC1 (Rac family small GTPase 1)
- RB1 (RB transcriptional corepressor 1)
- REST (RE1 silencing transcription factor)
- SIRT1 (sirtuin 1)
- SNCA (synuclein alpha)
- SOD1 (superoxide dismutase 1)
- SOX2 (SRY-box transcription factor 2)
- SP1 (Sp1 transcription factor)
- SPARC (secreted protein acidic and cysteine rich)
- STAT3 (signal transducer and activator of transcription 3)
- TARDBP (TAR DNA binding protein)
- TERT (telomerase reverse transcriptase)
- TH (tyrosine hydroxylase)
- TNF (tumor necrosis factor)
- TP53 (tumor protein p53)
- TRIM16 (tripartite motif containing 16)
- TRPM2 (transient receptor potential cation channel subfamily M member 2)
- TRPM7 (transient receptor potential cation channel subfamily M member 7)
- TTR (transthyretin)
- VCP (valosin containing protein)
- VEGFA (vascular endothelial growth factor A)

Gene set: Neuroblastoma
